Curated Gene Ontology annotations of one organism (part 2 of 2)
Evidence codes: EXP inferred from experiment; IDA direct assay; IMP mutant phenotype; IPI physical interaction; ISS sequence or structural similarity; TAS traceable author statement

nucleotidyltransferase activity (molecular function, GO:0016779)
- entF: enables, ISS

peptidase activity (molecular function, GO:0008233)
- ospD3 (Effector protease OspD3): enables, IDA (has input UniProtKB:Q9Y572; has input UniProtKB:Q13546; part of symbiont-mediated suppression of host programmed cell death) PMID:32657447

phosphatase activity (molecular function, GO:0016791)
- yigB: enables, ISS
- yidA: enables, ISS
- cof: enables, ISS

phosphatidate cytidylyltransferase activity (molecular function, GO:0004605)
- cdsA (Phosphatidate cytidylyltransferase): enables, ISS

phosphoenolpyruvate-protein phosphotransferase activity (molecular function, GO:0008965)
- fryA (Multiphosphoryl transfer protein): enables, ISS

phosphogluconate dehydrogenase (decarboxylating) activity (molecular function, GO:0004616)
- gnd: enables, ISS

phosphoglycerate dehydrogenase activity (molecular function, GO:0004617)
- serA: enables, ISS

phosphopantetheine binding (molecular function, GO:0031177)
- entF: enables, ISS

phosphotransferase activity, for other substituted phosphate groups (molecular function, GO:0016780)
- wecA: enables, ISS

potassium channel activity (molecular function, GO:0005267)
- trkH: enables, ISS

potassium ion binding (molecular function, GO:0030955)
- trkH: enables, ISS

prephenate dehydratase activity (molecular function, GO:0004664)
- pheA: enables, ISS

protein binding (molecular function, GO:0005515)
- lptD (LPS-assembly protein LptD): enables, IPI with UniProtKB:Q83LX4 PMID:24990751
- sctB (Type 3 secretion system translocon protein SctB): enables, IPI with UniProtKB:P35222 PMID:12927518
- spa47 (protein-secreting ATPase): enables, IPI with UniProtKB:Q6XVW5 PMID:16246841; enables, IPI with UniProtKB:Q04640 PMID:19017268
- ORF169b: enables, IPI with UniProtKB:P61088 PMID:22407319
- sctC (Type 3 secretion system secretin): enables, IPI with UniProtKB:P0A1X2 PMID:18940609
- spa40 (Spa40): enables, IPI with UniProtKB:P0A1K5 PMID:19019157
- ipaH9.8: enables, IPI with UniProtKB:Q15025 PMID:20010814; enables, IPI with UniProtKB:Q9Y6K9 PMID:20010814
- mxiC: enables, IPI with UniProtKB:Q6XVW8 PMID:19017268
- spaN (Surface presentation of antigens protein SpaN): enables, IPI with UniProtKB:Q6XVW5 PMID:16246841; enables, IPI with UniProtKB:Q6XVW1 PMID:19019157
- ipgC: enables, IPI with UniProtKB:P18011 PMID:17719540; enables, IPI with UniProtKB:P18011 PMID:19478065
- mxiM (Type 3 secretion system pilotin): enables, IPI with UniProtKB:Q04641 PMID:18940609
- lptE (LPS-assembly lipoprotein LptE): enables, IPI with UniProtKB:Q83SQ0 PMID:24990751
- sctE (Type 3 secretion system translocon protein SctE): enables, IPI with UniProtKB:P16070 PMID:11207560; enables, IPI with UniProtKB:P0A2U4 PMID:17719540; enables, IPI with UniProtKB:Q9UI95 (occurs in nucleus) PMID:17719540
- mxiN (MxiN): enables, IPI with UniProtKB:Q6XVW5 PMID:16246841
- ospG: enables, IPI with UniProtKB:O14933 PMID:24446487; enables, IPI with UniProtKB:P51965 PMID:24446487; enables, IPI with UniProtKB:P61077 PMID:24446487
- ospF (Phosphothreonine lyase OspF): enables, IPI with UniProtKB:P28482 PMID:18060821; enables, IPI with UniProtKB:P06400 PMID:19017275
- spa33 (Surface presentation of antigens protein SpaO): enables, IPI with UniProtKB:P0A1K5 PMID:16246841; enables, IPI with UniProtKB:Q6XVW8 PMID:16246841; enables, IPI with UniProtKB:Q6XVX6 PMID:16246841
- ipaA: enables, IPI with UniProtKB:P18206 PMID:17932491; enables, IPI with UniProtKB:P18206 PMID:21525010

protein histidine kinase activity (molecular function, GO:0004673)
- envZ (Sensor histidine kinase EnvZ): enables, ISS
- glnL (Sensory histidine kinase/phosphatase NtrB): enables, ISS
- dcuS (Sensor histidine kinase DcuS): enables, ISS
- btsS (Sensor histidine kinase BtsS): enables, ISS

protein homodimerization activity (molecular function, GO:0042803)
- phoU: enables, ISS
- hemF (Oxygen-dependent coproporphyrinogen-III oxidase): enables, ISS

protein-cysteine methyltransferase activity (molecular function, GO:0106363)
- ospZ: enables, IDA (has input UniProtKB:Q9NYJ8; has input UniProtKB:Q8N5C8; has input UniProtKB:Q5FWF4) PMID:27445336

protein-phosphocysteine-D-fructose-phosphotransferase system transporter activity (molecular function, GO:0090582)
- frwB: enables, ISS
- fryB: enables, ISS

protoporphyrin ferrochelatase activity (molecular function, GO:0004325)
- efeB (Deferrochelatase): enables, ISS

pyrimidine-5'-nucleotide nucleosidase activity (molecular function, GO:0047405)
- ppnN: enables, ISS

riboflavin kinase activity (molecular function, GO:0008531)
- ribF: enables, ISS

succinate dehydrogenase (quinone) activity (molecular function, GO:0008177)
- frdB (Fumarate reductase iron-sulfur subunit): enables, ISS

succinate:fumarate antiporter activity (molecular function, GO:0005469)
- dcuB (Anaerobic C4-dicarboxylate transporter DcuB): enables, ISS
- dcuC (Anaerobic C4-dicarboxylate transporter DcuC): enables, ISS
- dcuA (C4-dicarboxylate transporter DcuA): enables, ISS

sugar-phosphatase activity (molecular function, GO:0050308)
- yidA: enables, ISS

tRNA (cytidine(32)-2'-O-ribose)-methyltransferase activity (molecular function, GO:0106339)
- trmJ (tRNA (cytidine/uridine-2'-O-)-methyltransferase TrmJ): enables, ISS

tRNA (cytidine(32)/uridine(32)-2'-O-ribose)-methyltransferase activity (molecular function, GO:0160206)
- trmJ: enables, ISS

tRNA pseudouridine(32) synthase activity (molecular function, GO:0160151)
- rluA: enables, ISS

thioredoxin-dependent peroxiredoxin activity (molecular function, GO:0140824)
- bcp (Putative peroxiredoxin bcp): enables, ISS

toxin activity (molecular function, GO:0090729)
- ipaH2.5 (E3 ubiquitin-protein ligase IpaH2.5): enables, IDA PMID:36610722; enables, IDA PMID:27572974
- ipaH1.4: enables, IDA PMID:36610722; enables, IDA PMID:35294289; enables, IDA PMID:27572974

transaldolase activity (molecular function, GO:0004801)
- talB (Transaldolase B): enables, ISS
- talA (Transaldolase A): enables, ISS

ubiquitin protein ligase activity (molecular function, GO:0061630)
- ipaH9.8: enables, IDA (part of symbiont-mediated suppression of host defenses; has input UniProtKB:P32455; part of ubiquitin-dependent protein catabolic process) PMID:29144452; enables, IDA (has input UniProtKB:P32455; part of symbiont-mediated suppression of host defenses; part of ubiquitin-dependent protein catabolic process) PMID:29024643; enables, IDA (has input UniProtKB:P32455; part of symbiont-mediated suppression of host defenses) PMID:37014865
- ipaH2.5: enables, IDA (has input UniProtKB:Q96EP0; part of proteasome-mediated ubiquitin-dependent protein catabolic process) PMID:36610722; enables, IDA (has input UniProtKB:Q96EP0; part of ubiquitin-dependent protein catabolic process; part of symbiont-mediated suppression of host innate immune response; negatively regulates protein linear polyubiquitination) PMID:27572974
- ipaH7.8: enables, IDA (part of ubiquitin-dependent protein catabolic process; occurs in host cell cytoplasm; has input UniProtKB:Q8TAX9-1; directly negatively regulates cardiolipin binding) PMID:34022140; enables, IDA (has input UniProtKB:Q8TAX9; part of symbiont-mediated suppression of host programmed cell death; part of proteasome-mediated ubiquitin-dependent protein catabolic process; has input UniProtKB:P57764) PMID:36991122; enables, IDA (has input UniProtKB:Q8TAX9; part of symbiont-mediated suppression of host programmed cell death; part of proteasome-mediated ubiquitin-dependent protein catabolic process; has input UniProtKB:P57764) PMID:36599845
- ipaH1.4: enables, IDA PMID:18997778; enables, IDA (has input UniProtKB:Q96EP0; part of proteasome-mediated ubiquitin-dependent protein catabolic process) PMID:36610722; enables, IDA (has input UniProtKB:Q96EP0; has input UniProtKB:Q9BYM8; part of symbiont-mediated suppression of host NF-kappaB cascade; part of proteasome-mediated ubiquitin-dependent protein catabolic process) PMID:35294289

ubiquitin-protein transferase activity (molecular function, GO:0004842)
- ipaH9.8: enables, IDA PMID:18005683

vinculin binding (molecular function, GO:0017166)
- ipaA: enables, IPI with UniProtKB:P12003 PMID:10545097

zinc ion binding (molecular function, GO:0008270)
- gmhB: enables, ISS

Gram-negative-bacterium-type cell wall (cellular component, GO:0009276)
- wecA: located in, ISS
- ftsX: located in, ISS

bacterial microcompartment (cellular component, GO:0031469)
- eutS (Bacterial microcompartment shell protein EutS): located in, ISS

cell outer membrane (cellular component, GO:0009279)
- sctC: located in, EXP PMID:11717255
- nanC (N-acetylneuraminic acid outer membrane channel protein NanC): located in, ISS
- sepA (Serine protease SepA autotransporter): located in, ISS
- icsA: located in, EXP PMID:2542950; located in, EXP PMID:10231492; located in, EXP PMID:8537341
- mxiM: located in, EXP PMID:10085046
- mlaA (Intermembrane phospholipid transport system lipoprotein MlaA): located in, ISS
- ynbE (Outer membrane lipoprotein YnbE): located in, ISS
- ompA (Outer membrane protein A): located in, ISS
- lptM (LPS-assembly lipoprotein LptM): located in, ISS
- digH (Glycosyl hydrolase DigH): located in, ISS
- ompC (Outer membrane protein C): located in, ISS
- pqiC (Intermembrane transport lipoprotein PqiC): located in, ISS
- tsx (Nucleoside-specific channel-forming protein Tsx): located in, ISS
- yqhH (Uncharacterized lipoprotein YqhH): located in, ISS

cell surface (cellular component, GO:0009986)
- sepA: located in, EXP PMID:16788193
- icsA: located in, EXP PMID:2644195; located in, EXP PMID:16788193; located in, EXP PMID:8702989

cell tip (cellular component, GO:0051286)
- icsA: part of, IDA PMID:19684128

cytoplasm (cellular component, GO:0005737)
- phoU: located in, ISS
- glnK (Nitrogen regulatory protein GlnK): located in, ISS
- cecR (HTH-type transcriptional dual regulator CecR): located in, ISS
- fpr: located in, ISS
- manX (PTS system mannose-specific EIIAB component): located in, ISS
- srlB: located in, ISS
- rluD: located in, ISS
- sctL (Type 3 secretion system stator protein): located in, EXP PMID:25583506; located in, EXP PMID:18657109
- panE: located in, ISS
- sctN: located in, EXP PMID:18657109; located in, EXP PMID:25583506
- trmJ: located in, ISS
- ompR (DNA-binding dual transcriptional regulator OmpR): located in, ISS
- ahpC: located in, ISS
- glnL: located in, ISS
- rimJ ([Ribosomal protein uS5]-alanine N-acetyltransferase): located in, ISS
- glnA: located in, ISS
- entF: located in, ISS
- rng (Ribonuclease G): located in, ISS
- mlaB (Intermembrane phospholipid transport system binding protein MlaB): located in, ISS
- S1926: located in, ISS
- sdhE (FAD assembly factor SdhE): located in, ISS
- pheA: located in, ISS
- entB: located in, ISS
- yigI: located in, ISS

cytosol (cellular component, GO:0005829)
- ospC3: located in, TAS
- ipaH9.8: located in, TAS
- entF: located in, ISS

enterobactin synthetase complex (cellular component, GO:0009366)
- entD: part of, ISS
- entF: part of, ISS

extracellular region (cellular component, GO:0005576)
- ipaH4.5: located in, IDA PMID:11418613
- ospC3: located in, EXP PMID:23684308
- sctB: located in, EXP PMID:10545510; located in, EXP PMID:7954817; located in, EXP PMID:9001387
- ospZ: located in, EXP PMID:17984206; located in, ISS
- ipaH9.8: located in, IDA PMID:11418613; located in, EXP PMID:11115111
- ipaH2.5: located in, ISS
- icsA: located in, EXP PMID:14507362; located in, EXP PMID:8468279; located in, EXP PMID:7896693
- ipaJ (Cysteine protease effector IpaJ): located in, EXP PMID:18208325; located in, EXP PMID:25773595
- sctE: located in, EXP PMID:10545510; located in, EXP PMID:7954817; located in, EXP PMID:17719540
- ospC2: located in, EXP PMID:23684308
- ospC1: located in, EXP PMID:16988276; located in, EXP PMID:23684308
- ospG: located in, IDA PMID:11115111
- ipaH7.8: located in, IDA PMID:11418613; located in, ISS
- icsB (N-epsilon-fatty acyltransferase IcsB): located in, EXP PMID:12753186
- ospC4: located in, ISS
- ipaH1.4: located in, ISS

host cell (cellular component, GO:0043657)
- sctE: located in, EXP PMID:9009343

host cell cytoplasm (cellular component, GO:0030430)
- ospC3: is active in, IDA PMID:34409271
- ospZ: located in, IDA PMID:17984206; located in, ISS
- ipaH9.8: located in, EXP PMID:29144452; located in, EXP PMID:11418613
- ipaH2.5: located in, ISS
- ipaJ: located in, EXP PMID:25773595
- ospC1: is active in, IDA PMID:34409271
- ipaH7.8: is active in, IDA PMID:34022140; located in, ISS
- ospC4: located in, ISS
- ipaH1.4: located in, ISS

host cell cytosol (cellular component, GO:0044164)
- ipaH9.8: is active in, IDA PMID:29144452; located in, IDA PMID:11418613

host cell membrane (cellular component, GO:0033644)
- sctB: located in, EXP PMID:10545510
- sctE: located in, EXP PMID:10545510; located in, EXP PMID:34809452

host cell nucleus (cellular component, GO:0042025)
- ospZ: located in, IDA PMID:17984206; located in, ISS
- ipaH9.8: located in, IDA PMID:11418613
- ospC1: located in, EXP PMID:16988276

membrane (cellular component, GO:0016020)
- entD: located in, ISS

periplasmic space (cellular component, GO:0042597)
- mlaC (Intermembrane phospholipid transport system binding protein MlaC): located in, ISS
- gsiB (Glutathione-binding protein GsiB): located in, ISS
- zraP (Signaling pathway modulator ZraP): located in, ISS
- napG (Ferredoxin-type protein NapG): located in, ISS
- sepA: located in, ISS
- ugpB (sn-glycerol-3-phosphate-binding periplasmic protein UgpB): located in, ISS
- cpxP (Periplasmic protein CpxP): located in, ISS
- yobA (Copper-binding protein YobA): located in, ISS
- yebY (Protein YebY): located in, ISS

plasma membrane (cellular component, GO:0005886)
- glnK: located in, ISS
- dgkA: located in, ISS
- ugpE (sn-glycerol-3-phosphate transport system permease protein UgpE): located in, ISS
- ydcV (Inner membrane ABC transporter permease protein YdcV): located in, ISS
- gdx (Guanidinium exporter): located in, ISS
- dcuB: located in, ISS
- entD: located in, ISS
- dcuC: located in, ISS
- feoB (Fe(2+) transporter FeoB): located in, ISS
- alx (Manganese exporter Alx): located in, ISS
- yjjP (Probable succinate transporter subunit YjjP): located in, ISS
- envZ: located in, ISS
- gsiA (Glutathione import ATP-binding protein GsiA): located in, ISS
- manX: located in, ISS
- dcuA: located in, ISS
- ttdT (L-tartrate/succinate antiporter): located in, ISS
- yciB (Inner membrane-spanning protein YciB): located in, EXP PMID:9746567
- xanP (Xanthine permease XanP): located in, ISS
- aroP (Aromatic amino acid transport protein AroP): located in, ISS
- gadC (Glutamate/gamma-aminobutyrate antiporter): located in, ISS
- hokC (Protein HokC): located in, ISS
- ugpA (sn-glycerol-3-phosphate transport system permease protein UgpA): located in, ISS
- artP: located in, ISS
- mtr (Tryptophan-specific transport protein): located in, ISS
- tyrP (Tyrosine-specific transport system): located in, ISS
- malG (Maltose/maltodextrin transport system permease protein MalG): located in, ISS
- yqfA (UPF0073 inner membrane protein YqfA): located in, ISS
- malF (Maltose/maltodextrin transport system permease protein MalF): located in, ISS
- pqiA (Intermembrane transport protein PqiA): located in, ISS
- ydiK (Putative transport protein YdiK): located in, ISS
- merE (Broad mercury transporter MerE): located in, EXP PMID:19265693
- eamB (Cysteine/O-acetylserine efflux protein): located in, ISS
- tcyL (L-cystine transport system permease protein TcyL): located in, ISS
- hisM (Histidine/lysine/arginine/ornithine transport system permease protein HisM): located in, ISS
- cdsA: located in, ISS
- mscS (Small-conductance mechanosensitive channel): located in, ISS
- gsiD (Glutathione transport system permease protein GsiD): located in, ISS
- ybdG (Mechanosensing system component YbdG): located in, ISS
- yajC (Sec translocon accessory complex subunit YajC): located in, ISS
- hokF (Putative protein HokF): located in, ISS
- mlaE (Intermembrane phospholipid transport system permease protein MlaE): located in, ISS
- oppB (Oligopeptide transport system permease protein OppB): located in, ISS
- uhpT (Hexose-6-phosphate:phosphate antiporter): located in, ISS
- entF: located in, ISS
- pnuC (Nicotinamide riboside transporter PnuC): located in, ISS
- glpF (Glycerol uptake facilitator protein): located in, ISS
- gsiC (Glutathione transport system permease protein GsiC): located in, ISS
- sdaC (Serine transporter SdaC): located in, ISS
- hokD1 (Protein HokD): located in, ISS
- ybhR (Probable multidrug ABC transporter permease YbhR): located in, ISS
- cybB (Superoxide oxidase CybB): located in, ISS
- lsrA (Autoinducer 2 import ATP-binding protein LsrA): located in, ISS
- dcuS: located in, ISS
- frdB: located in, ISS
- wzy (O-antigen polymerase): located in, EXP PMID:9680210
- btsS: located in, ISS
- ulaA (Ascorbate-specific PTS system EIIC component): located in, ISS
- corA (Magnesium transport protein CorA): located in, ISS
- ftsE (Cell division ATP-binding protein FtsE): located in, ISS
- ycjO (Maltose transport system permease protein YcjO): located in, ISS
- ydgI: located in, ISS
- tqsA (AI-2 transport protein TqsA): located in, ISS
- merC (Mercuric transport protein MerC): located in, EXP PMID:9368013
- hokE (Protein HokE): located in, ISS
- adiC (Arginine/agmatine antiporter): located in, ISS

Organism: Shigella flexneri
